# MYRF (myelin regulatory factor)

Organism: Homo sapiens
Source: ChEA3 tissue library, all tissues
Content: genes co-expressed with the factor in samples of this tissue

Co-expressed genes (300):
ABCA2 MBP FA2H MAG CARNS1 TPPP PLEKHB1 LGI3 CDK18 MOG TMEM235 SEPTIN4 CNP HAPLN2 PLP1 LMTK1 GPRC5B DBNDD2 PRR18 ERMN TUBB4A APLP1 PAQR6 PLEKHH1 MTURN
CERCAM DNM1 RAP1GAP PLXNB3 OPALIN PTGDS TMEM151A FAIM2 MOBP KCNJ10 KCNJ9 HCN2 SLC25A23 GPR37 CPLX2 NDRG2 NCDN MAP6D1 MAPK8IP1 KIF5A SLC17A7 DNAJB2 GRIN1 TMEM144 QDPR
PHYHIP PACSIN1 FGF1 GJC2 CLSTN3 ARHGAP23 SYN1 MTSS2 SLC5A11 MAPK8IP3 RP5-1187M17.10 EPB41L1 RAPGEF5 VWA1 DAAM2 CPLX1 LYNX1 ADORA1 SEPTIN8 STX1B SNCB TTYH2 BRSK1 MAP1A PKP4
ASPNAT AK5 SPTBN4 SRCIN1 GAS7 INF2 ADAM11 GNAO1 PRKAR1B SNAP25 SLC22A17 SLC12A5 SYN2 SORT1 DLG4 PPFIA4 FMNL2 NGEF BCL2L2 KIF1A FBXO41 THRA PEX5L CHADL TP53INP2
FBXO2 FBXL16 ATP1A3 GABRD IGSF8 ACAP3 MINK1 NACC2 PPP2R2C SEMA3B CAMK2A DNAJC6 CNTNAP1 ARHGEF25 LMTK3 B3GAT1 VSNL1 FAM163B CNDP1 RTKN MAPK8IP2 PKD1 SLC1A2 CEND1 SYNGR1
SCAMP5 COBL PSD CNTNAP4 PNMA8B KLC2 SLC8A2 NCS1 CADM3 HPCAL4 GABBR1 SEMA4G TMEM151B SLC6A17 HIPK2 CALM3 BCAS1 ATP2B2 KCNC3 NFASC CLIP2 TEF GRIN2C CA11 IQSEC3
KCNA2 KCNC1 RAPGEF4 RPH3A AIFM3 STXBP1 FAM131B DIRAS2 AGRN SPTAN1 ATN1 GDI1 ASPHD1 PI4KA KNDC1 CASKIN1 CABP1 KCNT1 KCNH3 BSN CADM4 ITPK1 PRKCZ S100B TF
NPTX1 AQP4 IDS DAB2IP RASGRF1 SNPH NRXN2 AGT SPNS2 SYP ADGRB2 CAMTA2 LHPP LRRN4 SV2B SPTBN1 KIAA0513 PDZD4 CLIP3 HIP1R GFAP CBLN3 MAP3K10 MAPRE3 SLC6A7
SEPTIN5 CAMKK2 LRP5 PHLDB1 PIP5K1C CAMK2B WBP2 RUNDC3A MCF2L CLDND1 ITM2C RIMS3 CHN1 EFHD1 AHCYL1 CERS1 CEP170B AGAP2 NDRG4 CAMK2N1 NRGN BOK ATP1B2 JPH3 NAPB
SNAP91 CDC42EP1 APBB1 KCNQ2 ARHGEF4 PPP3R1 KCNS1 AGAP1 ATXN7L3 TOM1L2 UNC5A ZCCHC24 PHF24 AGAP3 KCNJ4 SBF1 SLAIN1 SREBF2 SLC6A1 PPFIA3 SCAF1 UGT8 BCAR1 FAM168A SULT4A1
VAMP2 GIT1 C2orf72 ABR PLXNB1 STX1A SPRYD3 PACS2 TSC22D4 KCTD2 RALGDS SCN2B NPTXR NXPH3 TOLLIP EPS8L2 SLC4A2 ATP2B3 GJB1 ANKRD24 TMEM59L MROH6 CHRM1 SCN1B CHD5
IQSEC2 SH3GLB2 PDIA2 ITPKA CRTC1 DCTN1 SLC25A22 HSPA2 PAQR8 CPNE6 ATP13A2 TAOK2 MAP4 RAB11FIP3 CSRP1 LANCL1 ARHGEF17 RAB6B RAB3A SPOCK1 HAPLN4 DLGAP1 ATP1A1 NOMO1 TNK2
